CHEK2 (checkpoint kinase 2)
Homo sapiens, KEA3, Cheng.KSIN library

Content: kinase-substrate interactions compiled by Cheng and colleagues

Substrates (33):
- OTUD7B (OTU deubiquitinase 7B)
- MDM2 (MDM2 proto-oncogene)
- MLX (MAX dimerization protein MLX)
- AIRE (autoimmune regulator)
- MAPT (microtubule associated protein tau)
- LZTS1 (leucine zipper tumor suppressor 1)
- SMPX (small muscle protein X-linked)
- PPP1R13L (protein phosphatase 1 regulatory subunit 13 like)
- BRCA1 (BRCA1 DNA repair associated)
- E2F3 (E2F transcription factor 3)
- VHL (von Hippel-Lindau tumor suppressor)
- ZYX (zyxin)
- H1-2 (H1.2 linker histone, cluster member)
- AATF (apoptosis antagonizing transcription factor)
- TP53 (tumor protein p53)
- MYRF (myelin regulatory factor)
- NEUROD1 (neuronal differentiation 1)
- HCLS1 (hematopoietic cell-specific Lyn substrate 1)
- TRIM28 (tripartite motif containing 28)
- E2F1 (E2F transcription factor 1)
- XRCC1 (X-ray repair cross complementing 1)
- LATS2 (large tumor suppressor kinase 2)
- LIG1 (DNA ligase 1)
- CDC25C (cell division cycle 25C)
- CDC25A (cell division cycle 25A)
- MTA1 (metastasis associated 1)
- ELAVL1 (ELAV like RNA binding protein 1)
- FOXM1 (forkhead box M1)
- PML (PML nuclear body scaffold)
- MDM4 (MDM4 regulator of p53)
- SOX10 (SRY-box transcription factor 10)
- REV3L (REV3 like, DNA directed polymerase zeta catalytic subunit)
- RB1 (RB transcriptional corepressor 1)
